SPG7
Homo sapiens, Harmonizome dataset Pathway Commons Protein-Protein Interactions

spastic paraplegia 7 (pure and complicated autosomal recessive). This gene encodes a mitochondrial metalloprotease protein that is a member of the AAA family. Members of this protein family share an ATPase domain and have roles in diverse cellular processes including membrane trafficking, intracellular motility, organelle biogenesis, protein folding, and proteolysis. Mutations in this gene cause autosomal recessive spastic paraplegia 7. Two transcript variants encoding distinct isoforms have been identified. [provided by RefSeq, Mar 2014] (NCBI Entrez Gene Database, 6687)

Link: http://www.ncbi.nlm.nih.gov/gene/6687
Set type: interacting protein
Association: protein-protein associations from low-throughput or high-throughput protein-protein interaction data
Measurement: association by data aggregation

Genes (93):
- ACTB (actin beta)
- ACTBL2 (actin beta like 2)
- ACTC1 (actin alpha cardiac muscle 1)
- CAD (carbamoyl-phosphate synthetase 2, aspartate transcarbamylase, and dihydroorotase)
- CALM1 (calmodulin 1)
- CAPNS1 (calpain small subunit 1)
- CBX3 (chromobox 3)
- CBX5 (chromobox 5)
- DHX9 (DExH-box helicase 9)
- DNAJA1 (DnaJ heat shock protein family (Hsp40) member A1)
- EEF1A1 (eukaryotic translation elongation factor 1 alpha 1)
- ELF3 (E74 like ETS transcription factor 3)
- GTF2I (general transcription factor IIi)
- H2AC7 (H2A clustered histone 7)
- H2BC7 (H2B clustered histone 7)
- H3-4 (H3.4 histone, cluster member)
- H4C6 (H4 clustered histone 6)
- HNRNPR (heterogeneous nuclear ribonucleoprotein R)
- HNRNPU (heterogeneous nuclear ribonucleoprotein U)
- HNRNPUL2 (heterogeneous nuclear ribonucleoprotein U like 2)
- HSP90AA1 (heat shock protein 90 alpha family class A member 1)
- HSP90AB1 (heat shock protein 90 alpha family class B member 1)
- HSPA5 (heat shock protein family A (Hsp70) member 5)
- HSPA8 (heat shock protein family A (Hsp70) member 8)
- HSPD1 (heat shock protein family D (Hsp60) member 1)
- HTR7 (5-hydroxytryptamine receptor 7)
- IQGAP1 (IQ motif containing GTPase activating protein 1)
- KMT5C (lysine methyltransferase 5C)
- KRTAP4-12 (keratin associated protein 4-12)
- KRTAP5-9 (keratin associated protein 5-9)
- LRIF1 (ligand dependent nuclear receptor interacting factor 1)
- MAPK6 (mitogen-activated protein kinase 6)
- MATR3 (matrin 3)
- MCM7 (minichromosome maintenance complex component 7)
- MDFI (MyoD family inhibitor)
- MFAP4 (microfibril associated protein 4)
- MTUS2 (microtubule associated scaffold protein 2)
- MYH14 (myosin heavy chain 14)
- MYH9 (myosin heavy chain 9)
- MYLK2 (myosin light chain kinase 2)
- NRF1 (nuclear respiratory factor 1)
- OFD1 (OFD1 centriole and centriolar satellite protein)
- PFKP (phosphofructokinase, platelet)
- PLSCR1 (phospholipid scramblase 1)
- PNMA1 (PNMA family member 1)
- PPP1CA (protein phosphatase 1 catalytic subunit alpha)
- RALY (RALY heterogeneous nuclear ribonucleoprotein)
- RIF1 (replication timing regulatory factor 1)
- RPL11 (ribosomal protein L11)
- RPL12 (ribosomal protein L12)
- RPL23 (ribosomal protein L23)
- RPL23A (ribosomal protein L23a)
- RPL27A (ribosomal protein L27a)
- RPL30 (ribosomal protein L30)
- RPLP0 (ribosomal protein lateral stalk subunit P0)
- RPLP1 (ribosomal protein lateral stalk subunit P1)
- RPS11 (ribosomal protein S11)
- RPS13 (ribosomal protein S13)
- RPS15A (ribosomal protein S15a)
- RPS17 (ribosomal protein S17)
- RPS18 (ribosomal protein S18)
- RPS25 (ribosomal protein S25)
- RPS3 (ribosomal protein S3)
- RPS3A (ribosomal protein S3A)
- RPS4Y1 (ribosomal protein S4 Y-linked 1)
- RPS5 (ribosomal protein S5)
- S100A2 (S100 calcium binding protein A2)
- SFPQ (splicing factor proline and glutamine rich)
- SFXN2 (sideroflexin 2)
- SLC25A3 (solute carrier family 25 member 3)
- SLC25A5 (solute carrier family 25 member 5)
- SPATS1 (spermatogenesis associated serine rich 1)
- SPTAN1 (spectrin alpha, non-erythrocytic 1)
- SRSF3 (serine and arginine rich splicing factor 3)
- SSB (small RNA binding exonuclease protection factor La)
- STAMBP (STAM binding protein)
- SUPT16H (SPT16 homolog, facilitates chromatin remodeling subunit)
- TNKS (tankyrase)
- TRIM28 (tripartite motif containing 28)
- TUBA1A (tubulin alpha 1a)
- TUBA1B (tubulin alpha 1b)
- TUBA1C (tubulin alpha 1c)
- TUBA4A (tubulin alpha 4a)
- TUBA8 (tubulin alpha 8)
- TUBB (tubulin beta class I)
- TUBB1 (tubulin beta 1 class VI)
- TUBB2A (tubulin beta 2A class IIa)
- TUBB3 (tubulin beta 3 class III)
- TUBB6 (tubulin beta 6 class V)
- TUFM (Tu translation elongation factor, mitochondrial)
- WBP4 (WW domain binding protein 4)
- XRCC5 (X-ray repair cross complementing 5)
- XRCC6 (X-ray repair cross complementing 6)
